GO term: GDP binding
Species: Nakaseomyces glabratus CBS 138
Database: Gene Ontology annotations
Description: Binding to GDP, guanosine 5'-diphosphate.
Identifier: GO:0019003
Parent terms: is a guanyl ribonucleotide binding; is a anion binding
Aspect: molecular function
Evidence codes: IEA electronic annotation

Genes annotated directly (3):
- CAGL0C01925g: enables, IEA
- RAS1 (Ras family GTPase RAS1): enables, IEA
- RHO1 (Rho family GTPase RHO1): enables, IEA
